Organism: Homo sapiens
Source: Harmonizome dataset HMDB Metabolites of Enzymes
Set type: metabolite
Association: protein-metabolite associations by manual literature curation
Measurement: association by literature curation

Genes (39):
B3GALT5, B3GNT5, CD1A, CD1B, CD1C, CD1D, CD1E, CPTP, GBA2, GBGT1, GLTP, GLTPD2, GM2A, GPAA1, LBP, NPC2, PIGA, PIGB, PIGC, PIGF, PIGG, PIGH, PIGK, PIGL, PIGM,
PIGN, PIGO, PIGP, PIGQ, PIGS, PIGT, PIGU, PIGV, PIGW, PIGX, PIGY, PIGZ, PLEKHA8, PLEKHA8P1

Gene list: Ganglioside GQ1c (d18:1/16:0)
Link: http://www.hmdb.ca/metabolites/HMDB11949
